# Rreb1

Organism: Mus musculus
Source: miEAA, NPInter mature

microRNAs (2):
mmu-miR-26b-3p, mmu-miR-3072-3p
